# PD229168

Organism: Homo sapiens
Source: Probes & Drugs

Targets (5):
- ALDH1A1 (aldehyde dehydrogenase 1 family member A1): biochemical pActivity 4.8
- HPGD (15-hydroxyprostaglandin dehydrogenase): biochemical pActivity 5.45
- GAA (alpha glucosidase): biochemical pActivity 5.0
- GLA (galactosidase alpha): biochemical pActivity 5.7
- KDM4E (lysine demethylase 4E): biochemical pActivity 5.15
